Structure: antennal lobe glomerulus VM3
Species: Drosophila melanogaster
Database: Alliance of Genome Resources curated wild-type expression
Description: Ventro-medial glomerulus of the adult antennal lobe. It lies at the ventromedial corner of the antennal lobe, ventromedial to glomerulus VA2.
Identifier: FBbt:00003948
Synonyms: antennal glomerulus VM3
Parent terms: is a adult olfactory antennal lobe glomerulus

Genes expressed here (2):
- Gr28a (Gustatory receptor 28a): (adult stage, in situ reporter) PMID:18067151
- Or9a (Odorant receptor 9a): (adult stage, in situ reporter); (adult stage, in situ reporter) PMID:16139208
